Organism: Homo sapiens
Source: Enrichr library BioPlex 2017
Set type: proteins that physically interact with the named protein or belong to its complex
Resource: http://bioplex.hms.harvard.edu/

Genes (17):
ALX3 ARIH1 CDX1 CLEC3A CUL3 DOK4 KBTBD7 LLGL2 LMO2 MEAF6 PCMT1 PPP1R21 RBFA RPS19BP1 TXNIP UBE2M ZNF574

Gene list: KBTBD6
